Organism: Drosophila melanogaster
Source: Alliance of Genome Resources disease annotations
Evidence codes: IEA electronic annotation

Associated genes (1):
- loh (lonely heart): implicated via orthology, IEA based on ADAMTSL4 (Hsa), Adamtsl4 (Mmu)

Disease: autosomal recessive isolated ectopia lentis 2
An isolated ectopia lentis that has material basis in homozygous or compound heterozygous mutation in the ADAMTSL4 gene on chromosome 1q21.
Identifier: DOID:0111149
Synonyms: ECTOL2; Isolated Ectopia Lentis, Autosomal Recessive
Parent terms: is a autosomal recessive disease; is a isolated ectopia lentis
